Organism: Homo sapiens
Source: Harmonizome dataset HuGE Navigator Gene-Phenotype Associations
Set type: phenotype
Association: gene-phenotype associations by automated GWAS curation
Measurement: genetic association by text-mining

Genes (24):
- ABCC8 (ATP binding cassette subfamily C member 8)
- ACE (angiotensin I converting enzyme)
- ADD1 (adducin 1)
- AGT (angiotensinogen)
- AGTR1 (angiotensin II receptor type 1)
- APOE (apolipoprotein E)
- BDKRB1 (bradykinin receptor B1)
- BDKRB2 (bradykinin receptor B2)
- CFTR (CF transmembrane conductance regulator)
- DKK3 (dickkopf Wnt signaling pathway inhibitor 3)
- ECE1 (endothelin converting enzyme 1)
- EDN1 (endothelin 1)
- EDNRA (endothelin receptor type A)
- EGFR (epidermal growth factor receptor)
- GNB3 (G protein subunit beta 3)
- HLA-A (major histocompatibility complex, class I, A)
- HLA-B (major histocompatibility complex, class I, B)
- HLA-DRB1 (major histocompatibility complex, class II, DR beta 1)
- ITGA8 (integrin subunit alpha 8)
- NOS3 (nitric oxide synthase 3)
- PKD1 (polycystin 1, transient receptor potential channel interacting)
- PKD2 (polycystin 2, transient receptor potential cation channel)
- TGFB1 (transforming growth factor beta 1)
- VEGFA (vascular endothelial growth factor A)

Gene set: Polycystic Kidney, Autosomal Dominant
